microRNA set: TXNRD1
Species: Homo sapiens
Database: miEAA, miRTarBase mature

microRNAs (25):
- hsa-let-7e-5p
- hsa-miR-1257
- hsa-miR-1206
- hsa-miR-409-3p
- hsa-miR-6853-3p
- hsa-miR-155-5p
- hsa-miR-26b-5p
- hsa-miR-219b-5p
- hsa-miR-1323
- hsa-miR-4709-5p
- hsa-miR-1298-5p
- hsa-miR-186-5p
- hsa-miR-3611
- hsa-miR-505-3p
- hsa-miR-4272
- hsa-miR-504-5p
- hsa-miR-548o-3p
- hsa-miR-34a-5p
- hsa-miR-4714-3p
- hsa-miR-421
- hsa-miR-124-5p
- hsa-miR-4672
- hsa-miR-7159-5p
- hsa-miR-5587-5p
- hsa-miR-6768-5p
